calcium ion transport (GO:0006816)
Caenorhabditis elegans, WormEnrichr library GO Biological Process GeneRIF

Set type: genes linked to the term through PubMed papers that mention both

Genes (30):
- aipr-1 (AIP/AIPL N-terminal FKBP-type PPIase domain-containing protein)
- apx-1 (Anterior pharynx in excess protein 1;Delta-like protein;EGF-like domain-containing protein)
- calu-1 (EF-hand domain-containing protein;Reticulocalbin-3)
- cebp-1 (CCAAT/enhancer-binding protein homolog 1)
- ced-3 (Cell death protein 3 subunit p17)
- ced-4 (Cell death protein 4)
- daf-16 (Forkhead box protein O)
- egl-19 (Voltage-dependent L-type calcium channel subunit alpha)
- ets-4 (Transcription factor ets-4)
- fln-1 (Calponin-homology (CH) domain-containing protein;FiLamiN (actin binding protein) homolog)
- gcy-14 (Receptor-type guanylate cyclase gcy-14)
- kin-1 (cAMP-dependent protein kinase catalytic subunit)
- lin-12 (lin-12/Notch intracellular domain)
- madd-2 (E3 ubiquitin-protein ligase TRIM9)
- mcu-1 (Calcium uniporter protein, mitochondrial)
- mgl-2 (G-protein coupled receptors family 3 profile domain-containing protein)
- mir-71 (ncRNA)
- mir-786 (ncRNA)
- nlp-40 (Peptide P4)
- ocr-2 (Ion transport domain-containing protein)
- osm-9 (Ion transport domain-containing protein)
- plc-1 (1-phosphatidylinositol 4,5-bisphosphate phosphodiesterase epsilon-1;Phosphoinositide phospholipase C)
- slo-1 (BK channel;Calcium-activated potassium channel slo-1)
- slo-2 (RCK N-terminal domain-containing protein)
- stim-1 (Stromal interaction molecule 1)
- svh-2 (Tyrosine-protein kinase receptor svh-2)
- tir-1 (ADP-ribosyl cyclase/cyclic ADP-ribose hydrolase;NAD(+) hydrolase tir-1;Sterile alpha and TIR motif-containing protein 1)
- trpa-1 (Ion transport domain-containing protein;Transient receptor potential cation channel subfamily A member 1 homolog)
- unc-2 (Voltage-dependent calcium channel type A subunit alpha-1)
- unc-40 (Netrin receptor unc-40)
